# ncRNA catabolic process (GO:0034661)

Organism: Caenorhabditis elegans
Source: WormEnrichr library GO Biological Process GeneRIF Predicted zscore
Set type: genes predicted for the term from their co-expression with genes already linked to it

Genes (200):
aagr-4, abu-12, acn-1, acs-20, acy-3, agmo-1, alh-3, alp-1, apa-2, B0198.3, bli-3, blmp-1, bus-5, bus-8, C01B10.11, C05C8.7, C09F9.2, C14B9.2, C14H10.3, C34C12.6, C34C6.3, C34F6.1, C34F6.10, cdh-1, cdh-10,
cdh-12, cdh-5, chtb-1, clc-8, clec-180, cor-1, cpna-1, ctsa-2, cyp-42A1, dapk-1, dbd-8, deb-1, dec-7, dep-1, dnbp-1, dpy-1, dpy-18, dpy-2, dre-1, dys-1, eat-17, eat-20, eef-1A.2, egl-15, egl-19,
emb-9, eps-8, exc-7, F01D5.6, F01G10.10, F07A11.4, F09B12.3, F10G8.8, F13D11.4, F13D2.1, F14B8.5, F21C10.7, F23H12.5, F30H5.3, F35H10.10, F41G3.3, F43B10.1, F44E2.4, F46G11.2, F49E10.2, F54D1.6, F55H12.3, F56D3.1, fasn-1, fdgt-1,
fkb-3, fln-2, frm-5.1, gbf-1, gei-1, gldi-9, glf-1, gly-6, gon-1, grd-1, grh-1, grl-7, gtnt-16, H03E18.1, H11E01.3, H42K12.3, hlb-1, hum-4, hum-6, ifb-1, igcm-1, itx-1, K02G10.5, K03B8.6, K08E7.5,
K10D3.4, kcc-1, ketn-1, kin-2, let-2, let-4, let-653, let-805, lgc-22, lgx-1, lin-42, lipl-6, lrp-1, mam-1, maph-1.1, mboa-1, mca-3, mct-4, mig-6, mlt-10, mlt-11, mlt-8, mlt-9, mltn-13, mltn-3,
mrp-1, mua-3, mup-4, myrf-1, nas-15, nep-17, nep-2, nhr-41, nhx-9, noah-1, noah-2, nra-4, oac-46, pan-1, par-1, pat-12, pat-2, phy-2, prmn-1, ptc-3, ptr-1, ptr-11, ptr-14, ptr-15, ptr-16,
ptr-18, ptr-19, ptr-4, qua-1, R02F11.1, rml-4, shn-1, smp-2, soc-2, subs-4, sups-1, syg-1, sym-1, T03D8.6, T04B8.5, T10H10.2, T19B10.2, T19B10.5, T22F7.3, T23F2.2, T26C5.2, T27A10.6, tag-297, tln-1, tmem-24,
tsp-14, tub-2, unc-44, unc-52, unc-53, unc-68, unc-70, unc-82, unc-83, vab-10, vab-19, vha-11, wdr-62, Y34B4A.10, Y43F4A.1, Y54F10AM.8, Y65B4BL.1, Y71G12B.25, Y73E7A.8, ZC123.1, ZC190.4, ZC84.1, ZK154.1, ZK287.4, zoo-1
